Organism: Xenopus tropicalis
Source: Alliance of Genome Resources disease annotations
Evidence codes: IEA electronic annotation

Associated genes (1):
- nhs (NHS actin remodeling regulator): implicated via orthology, IEA based on NHS (Hsa), Nhs (Mmu)

Disease: Nance-Horan syndrome
A syndrome that has material basis in mutation in the NHS gene on chromosome Xp22 and is characterized by congenital cataract leading to profound vision loss, characteristic dysmorphic features and dental anomalies.
Identifier: DOID:0060599
Synonyms: cataract-dental syndrome; Mesiodens-Cataract syndrome; NHS; X-linked cataract, with Hutchinsonian teeth
Parent terms: is a X-linked dominant disease; is a syndrome; is a cataract; is a Tooth Abnormalities
